Clathrin Coat of trans-Golgi Network Vesicle (GO:0030130)
Homo sapiens, Enrichr library GO Cellular Component 2026

Set type: genes annotated to a Gene Ontology cellular component
Resource: http://www.geneontology.org/

Genes (13):
AFTPH, AP1B1, AP1G1, AP1G2, AP1M1, AP1M2, AP1S1, AP2A1, AP2B1, CLBA1, NCALD, SLC18A3, SYNRG
